Hepatitis delta virus (ISOLATE D380): curated Gene Ontology annotations
Source: UniProt-GOA
Evidence codes: EXP inferred from experiment; IDA direct assay; IPI physical interaction

exit of virus from host cell nucleus through nuclear pore (biological process, GO:0039675)
- P29996 (Large delta antigen): involved in, IDA PMID:8587985

protein binding (molecular function, GO:0005515)
- P0C6L3 (Small delta antigen): enables, IPI with UniProtKB:Q9HCE1 PMID:18552826

host cell nucleus (cellular component, GO:0042025)
- P0C6L3: located in, EXP PMID:1731113
